retroperitoneal fat pad
Mus musculus, Alliance of Genome Resources curated wild-type expression

Identifier: EMAPA:36909
Parent terms: is a fat pad
Aspect: anatomical structure

Genes expressed here (1):
- Sncg (synuclein, gamma): (TS28, western) PMID:18424589
